Transcription factor: HOXC9 (homeobox C9)
Species: Homo sapiens
Database: ChEA3 tissue library, circulatory
Content: genes co-expressed with the factor in samples of this tissue

Co-expressed genes (300):
HNF1B, PTPMT1, PSMG3, AUNIP, SLC48A1, POU5F1, CDK5RAP1, GNAZ, E2F2, KRT8, TINAG, CATSPERZ, VSTM1, C1QL1, AP1M2, FBXO2, C1QL4, KREMEN2, NOTUM, MNX1, S100A2, RASGEF1C, INSM2, H2AB3, UGT2B7,
LRRN4, TERT, SPATA33, CD70, DPF1, NBEAP3, RUMY4, KISS1R, PDZK1IP1, LARGE2, MANEAL, HOXD11, LSR, TMEM52, RARRES2P6, ZBED10P, KLC3, PKP3, KRT32, NR2C2AP, TP73, CDRT15P10, MT1JP, PSMC3IP, CA10,
WWOX, GJB3, LRTM2, CDT1, KCTD14, CSPG5, TIMM50, RUMY2, BEGAIN, PAX2, AC007325.4, SPINT2, PDZD4, NCOR1P1, CLPSL2, MAD2L2, ZBED2, RIMKLA, CNFN, CRYBG2, STRA13, KIAA0319, NEUROG2, APOBEC3B, PIMREG,
CITED4, SEPTIN14P12, NUDT1, CAPSL, ZIC2, LY6K, KHDC1L, PRSS22, SHH, USP43, UCN2, PROC, WFDC2, TRIML1, NETO1, DLL3, MATN4, TIMM17B, CCNO, PKMYT1, ARHGEF16, RHEBL1, FAM241B, PIGU, GALNT14,
STEEP1, ADGRB1, SERPINA6, BRSK2, MT1XP1, HUS1B, RTN4R, PHF21B, MT2A, RBM11, KIF2C, ENO1, MYBL2, BAIAP2L1, ZNF212, CENPV, RAP1GAP, CDC42BPG, HOXD9, HMSD, CAMSAP3, OTX1, DLX1, CDK2, FBXL16,
CFAP144, MAPK8IP2, TOMM40, DAQB-143M3.10, TRAIP, C11orf86, CFAP73, NCAPH2, EPB41L4B, HSD17B10, IRX2-DT, RFC2, RP11-501C14.7, KRTAP2-4, TFAP2C, NSUN5, MT1E, GRIP1, TMEM191B, CTSV, E2F1, FAM182B, FAM43B, ELF3, FAM25A,
HENMT1, RIPK4, GPR3, ZNF593, IL22RA1, UBE2C, CLDN9, ATPSCKMT, FAF1, CFAP90, GAD1, KIRREL2, SKA1, RAB19, UBE2S, DDX27, RP4-800M22.1, ITPKA, RBFA, CSTF1, RP13-726E6.2, TSEN54, EBP, FAHD2B, KRT16,
PLP2, KLF14, PQBP1, ACAA2, PRR5-ARHGAP8, OVOL2, LHX1, ZMYND10, LBX1, IFNGR2, TRIML2, RIMS3, CHAF1B, BCL2L12, RANBP1, EGR4, SPDEF, C19orf33, TUBA5P, WDR62, RECQL4, CORT, GREP1, OR2B6, FAM81A,
MRPS15, CATSPERQ, DRC10, GPRIN1, ACOT1, RP3-461F17.3, GSS, CYP4F29P, ACTR5, RHEX, S100A6, CDCA5, GPRC5D, SYP, SYNGR4, MAP3K9, TRIM7, SHISA8, DUSP9, ADM5, ELFN1, SUV39H1, DMKN, TK1, ARHGAP8,
RRP1, HOXC13, NELFCD, ERI3, MCIDAS, METTL1, RPS6KA1, STK32C, H2AB2, GALR2, SFN, COQ3, PADI1, RP4-635E18.9, RHOV, NMU, CFAP263, TUBB8B, F12, PAFAH1B3, WDR54, SMIM45, WWC1, LRRC61, KRTDAP,
EPHA6, TUBB8, NOSIP, ABCC6P2, ATAD3B, FAM209A, DISP3, BRD9, TGM4, CHMP1A, ASPNAT, CYC1, NRG2, ADORA1, MRTO4, XK, RUMY1, RFC5, GINS2, CIB2, WRAP53, KHDC1, LAGE3, GLTPD2, SDC4,
ORC1, HSD11B2, RP11-109N23.6, IGFL1, TUBA1C, B4GALNT1, RCE1, MTG2, ROPN1L, CENPP, LA16C-60H5.7, GRIN2C, NDUFS3, PRKCZ, IMPA2, MAP7, GRB7, RP1-34B20.4, SYNGR3, MVD, ADRM1, CENPM, PEMT, ALYREF, CTD-2124B8.2
